Gene set: vacuole
Species: Homo sapiens
Database: Harmonizome dataset COMPARTMENTS Text-mining Protein Localization Evidence Scores
Description: A closed structure, found only in eukaryotic cells, that is completely surrounded by unit membrane and contains liquid material. Cells contain one or several vacuoles, that may have different functions from each other. Vacuoles have a diverse array of functions. They can act as a storage organelle for nutrients or waste products, as a degradative compartment, as a cost-effective way of increasing cell size, and as a homeostatic regulator controlling both turgor pressure and pH of the cytosol. (Gene Ontology, GO_0005773)
Set type: cellular component
Association: protein-cellular component associations from automated text-mining of biomedical literature
Measurement: association by text-mining

Genes (1723):
ACP3, CTSD, GUSB, CTSB, CTSS, LAMP1, DNAH8, GBA1, BECN1, GLB1, CTSL, LAMP2, GAA, M6PR, ATP12A, ATP4A, ATG5, IDUA, NPC1, GLA, ARSA, HEXA, ATG7, MAP1LC3B, FTH1,
MTOR, FTL, LYZ, IGF2R, MPO, SMPD1, SQSTM1, ALB, ALPP, ALPG, ALPL, HEXB, CTSA, CD63, IDS, ARSH, MAP4, NPC2, TF, PSAP, CTSH, ATP11A, ATG12, MCOLN1, ACP2,
NAGLU, CLN3, PIK3C3, CTSG, MAPT, INS, HEXD, TPP1, MAP2, PPT1, EEA1, CTSC, ULK1, CTSK, SGSH, GNE, TFRC, ARSB, CAT, ATP6V0A1, CD4, AGA, PRF1, CASP3, GALNS,
PPA1, CHIT1, GM2A, CBL, GALC, ATG16L1, DPP7, MAN2B1, NT5E, PGRMC1, EGFR, TFEB, LAP3, TCIRG1, NAGA, ELANE, SOD2, TG, MRC1, LGMN, ATG3, CD68, CTNS, LRP2, PRNP,
AKT1, ASAH1, LDLR, HGS, SLC17A5, ATP13A2, WIPI1, LTF, MGAM, CLN6, DECR1, CLN5, CARD17P, HLA-B, DNASE2, MANBA, LYST, ATG4B, REN, CST4, TNF, GGT1, GABARAP, PRTN3, CST3,
CTSE, TLR9, ATP6V0A2, TPCN2, APOE, NEU1, BNIP3, IGF2, GNPTAB, HLA-DMA, PRKN, NSF, UVRAG, NEDD4, PTH, TYR, NEDD4L, ATP6V0A4, HPS1, LIPA, SKAP2, CSTB, IFI30, GCG, TP53,
NBR1, ATG14, SORT1, RAB27A, GNPTG, ENGASE, PIKFYVE, CLN8, CMA1, BAX, GZMB, GABARAPL1, G6PC1, RAB1A, HSPA4, C5AR1, CHN2, CLCN7, PIK3R4, UGCG, CD1D, ANXA5, APP, PLA2G1B, ATP6AP2,
YKT6, SNX1, NEU3, LRRK2, NAGPA, BLOC1S6, NLRP3, GOT1, TPCN1, ATP6V0C, FCGRT, GOT2, SYT7, VPS4A, VPS16, CTRL, RAB5A, IL1B, POMC, GANC, CSN1S1, LAMP3, SCARB2, ATP5MC2, SLC11A1,
ATP5MC1, VCP, OSTM1, VPS35, MDH1, TSG101, PCSK9, MDH2, CTSZ, FBP1, CD79A, VAMP8, HPS4, CD34, VMP1, ATP5MC3, ATP6V1B1, GBA2, CANX, IRGM, MAP1LC3A, CUBN, PI3, CEL, PLA2G15,
VPS39, CALM3, CALM2, CALM1, ERBB2, ITGAM, RB1CC1, DNTT, TGOLN2, ANPEP, GABARAPL2, SELP, HSPA8, PRCP, EDA, ARSL, CFTR, LCT, G6PD, STAM, MGAT4C, CSTA, VAC14, NDUFAB1, APOL1,
CTSV, TLR7, FIG4, CST6, TLR4, ATP6V1H, FBXO32, FN1, BANF1, ARSD, CHMP2B, FASLG, DRAM1, GNLY, UNC93B1, CAV1, STX7, IL6, VTI1B, SRC, TYRP1, MFSD8, ATG10, USP8, RNASEH2A,
ZFYVE1, GPX1, IGF1, CD86, CASP8, ATP6AP1, CSF2, INSR, HTT, GGA3, ATG101, ATP6V0D2, KNG1, SLC11A2, VPS33A, RAB32, ARF6, PYGB, HPS3, PYGL, GPX4, CAST, PYGM, GSTA3, UNC13D,
GPX5, GSTA4, GSTA2, SERPINB1, GSTA1, NEU2, NLRX1, RILP, LAPTM5, CPB1, AP3B1, ATG13, GAST, CP, VPS18, GNS, WIPI2, RPS6KB1, SNCA, DPP4, PRL, CD44, HYAL2, SERPINA1, FURIN,
IL2, ABCB9, APOB, ESR1, HSP90AA1, RHEB, AMBRA1, CALCOCO2, HPS5, SCARB1, TMEM106B, FUCA2, GJA1, VPS8, HPR, RAB34, RAB38, CD164, CCK, GGH, GZMA, NGF, MME, LPL, B2M,
PLG, GSR, LAPTM4B, HGSNAT, VPS33B, FLOT1, NAAA, FOXO3, TCN2, VPS11, CA2, MYD88, ETFA, PCK2, BCL2L1, ICAM1, PCK1, CCL18, DTNBP1, IDE, P4HTM, ATP2C1, EPX, HRAS, VPS36,
ASGR2, OPTN, FUCA1, ASGR1, STX6, CALCA, ABCA1, BPI, ACHE, TLR3, ACE, AZU1, TLR2, ATG4C, SMR3B, LPO, SST, SUMF1, CD209, CDKN2A, VAMP3, MAN2C1, AQP2, CPA6, JUN,
HLA-DRB1, PSEN1, TGFB1, PPBP, CHMP3, CD40, BCHE, STX17, STX8, RUBCN, HLA-C, SH3GLB1, PABPN1, F8, BLOC1S5, HPSE, VPS29, HYAL1, VPS28, PFKM, ATP6V0B, CD1B, PKM, NOTCH1, MBP,
GJB6, GAPDH, VPS41, NEU4, CST7, SNAP23, DNM1L, CYLD, PTEN, MAP1A, BLOC1S3, RRAGC, TSPO, AKR1B1, CD163, CALR, CYTH1, PIK3C2A, CTSF, ATP6V1A, CD1C, MTM1, SLC29A3, CHMP4B, HP,
HDAC6, USE1, ATP7A, HMGB1, GRN, RAB11A, EPS15, NAPA, RAB27B, PKLR, BACE1, FUT3, SNF8, DPAGT1, HBA2, FYCO1, AVP, PCLAF, VEGFA, TAT, CXCR4, VAMP7, APOA1, ARSG, ARF1,
PLAU, HBA1, TIA1, ENO2, PF4, RAB1B, RAB7A, SYP, EPGN, TBPL1, EIF4EBP1, CHMP4A, ENTPD4, NCAM1, MTR, RAC1, SLC15A4, PARP1, CHST6, SERPINE2, ABCB1, SNX2, RB1, STX4, ATG4A,
VWF, ATG4D, NLRC4, ABCA2, RAC3, AIFM1, ACR, SIAE, OCRL, STS, CNPY3, CEACAM8, DYSF, HPS6, CORO1A, CXCL8, ENPEP, KDELR1, LMBRD1, TOM1, RAP2B, ANXA7, IL1A, VPS45, CD36,
STAM2, CASP9, TLR8, STAT3, ATP6V1C1, ESX1, SMPD2, MMP9, C3, SH3KBP1, RAB29, SRGN, ATP7B, SAR1A, UBE2D2, MYO5A, CDH1, AP2M1, AFP, TREH, CLC, GGA1, LGALS3, MRC2, CAPN2,
SYK, ARRB1, TNFSF10, LPA, UBE2H, UBE2S, CHMP6, GGA2, SI, SPAM1, SCPEP1, CBLIF, EXOC3, MOGS, WDFY3, RPTOR, ABCC3, AP1M2, BCKDHA, AMBP, FOS, RRAGB, CDC42, DCT, RNASET2,
PMEL, ARF3, ATP6V1B2, SERPINA4, RNPEP, CLCN3, CAMP, NPPA, BNIP3L, TARDBP, CD40LG, DCTN1, ENTPD5, ATP6V1F, B3GAT1, GGT2P, P4HB, RAB8A, DMD, PRKAG2, MGAT5, HMOX1, EIF2AK3, VPS25, ARL8B,
SORL1, SCAMP3, LITAF, DHFR, ABCG2, ATG9A, NHERF1, TP53INP2, ITGA2B, SNX17, CD1E, CHID1, PCYOX1, GFAP, HSPA1B, F2, HMGCR, UBE2K, RNF115, RAB24, AGT, BST2, SNAPIN, SERPINB13, CD74,
BCL2, MCOLN2, LCK, HAMP, IGKV3-20, CD19, MB, NPS, GRB2, CERS2, MAN2B2, CYB5A, RIPK1, ITGA2, HSPA1A, CD83, GNRH1, FCGR2A, PCNA, OSBP, AOAH, LIPF, UBB, ACP5, CST2,
F2RL1, CD80, IDH2, BLOC1S1, ESCO2, ARRB2, CCZ1B, CCZ1, HK1, TMEM192, EDN1, MPL, HSP90B1, MAPK14, ODC1, HOOK1, MARCHF8, IFNA1, EZR, RAB22A, CD38, SNCB, VIPAS39, RPS27A, MYLIP,
NCSTN, ADRB2, CES1, HAVCR1, DCSTAMP, JAK2, UBC, KIR2DL3, SNX4, MMP2, TPSD1, RET, PPARG, TYRO3, CD9, MMUT, CLCN6, UBQLN2, DDIT3, LDHA, CLCN5, ATRN, RAB12, S100A9, APEH,
PLAT, ABCA3, RHO, MET, CYP2E1, ERBB3, NOD2, FDFT1, GP1BA, CEBPE, GLTP, GOLPH3, UBQLN1, CCL2, HSD3B1, BAG3, SEBOX, KRT83, CCDC85B, SCP2, SLC30A1, SYS1, SOS1, GHR, RAB2A,
UGP2, SNX3, GPRASP1, PTGDS, DRAM2, EFNA5, ANXA6, AQP11, MAPK3, ANXA4, HMGA2, STAMBP, CHGA, KRAS, SLC36A4, MAPK8, IFNAR1, SIRT1, MBTPS1, IL2RA, ACTG1, GBE1, PLEK, NGFR, RAB21,
COL18A1, ULK2, STX3, CST1, ATP6V0D1, GSTM2, ANXA2, TTR, MSTN, CLEC17A, BAG1, PTCH1, HSPD1, THY1, PNLIP, WASH7P, MCOLN3, CSF3, CD82, CSF3R, CD81, CREG1, WASH6P, PPT2, DNAJB1,
KLKB1, TMEM74, FGF2, FGFR2, RAB5B, WASHC1, BCL2L11, ABCB6, AR, ALDOC, EGOT, AMELX, GLUL, CXCL12, MAP1LC3C, FZD1, HIF1A, ATP6V1D, LALBA, HLA-A, ALDOA, P2RX7, HCK, FCGR1A, CYP2B6,
RPS6, ATG2B, AMELY, HFE, SLC30A4, RAB33B, RAC2, ACTB, MGRN1, CD33, SORD, TAC1, SLC40A1, STBD1, CD3G, IGKV1-17, CRYAB, GPNMB, PGR, MIR4315-2, MIR4315-1, NPR1, PREP, NPEPPS, CCL3,
EIF2S1, CLIC3, CD276, TSKU, CPA3, VAPA, TP53INP1, LARS1, KIR2DL1, SCRG1, ANK1, EIF2AK4, TRAF6, FUT4, BCR, CCR5, LEP, TAP1, CLINT1, DENND3, ARMC9, UBA1, TXN, GANAB, OGA,
MUC1, ALPI, PRLR, CTBS, NQO1, CD69, TJP1, TGM2, PRDX6, BHMT, ENDOG, IL4, SLC9A6, HLA-E, GIMAP6, SELE, ABCA4, TMEM9B, CR1, DAPK1, VPS4B, KRT7, SLC26A4, CD7, CD59,
CCR7, SAA1, NRAS, ADCY10, RNASE1, EPN1, MYOT, HSPB8, FOXO1, LDHAL6A, TSC2, TNFSF11, TBK1, PLIN3, HLA-DPB1, ALDOB, RIGI, LAMTOR4, GCNT1, FBXL20, FNIP1, PTPRC, CD5, AVPR2, CEP104,
SYT2, SLC34A1, UGT1A1, SCFD1, ST8SIA2, PI4K2A, HPGDS, LAMP5, OCA2, LGALS8, SLC39A7, CLDN16, GRP, SOS2, UGT1A7, DAO, CCND1, UGT1A10, UGT1A4, UGT1A8, UGT1A5, RAB20, MNT, PISD, GGTLC2,
GNA15, LCAT, BRWD1, SLC26A11, FGF1, GCNT2, ATP6V1C2, UGT1A9, GPI, OGT, LRP6, SREBF2, NHLRC1, SPP1, DNM2, GNA11, SYTL5, UBXN6, VAMP2, GCNT4, NCR1, LOX, ANXA1, IRF7, HSPBP1,
EDEM1, AMPH, GP2, CLU, STX11, PMM2, ZKSCAN3, ATR, SPHK1, NOD1, IFITM3, EVA1A, NDFIP2, PIGA, DYM, EPM2A, ASPG, POLL, GOPC, PLIN2, CTSO, SLC6A5, RAB4A, TBC1D15, FYN,
DCD, TNFRSF1A, GSTM1, ACTA1, VIP, F3, SNX6, RNF19B, DENND2B, CCL21, ATIC, ERVW-1, MEFV, BLOC1S4, MTMR2, ITGAL, IL10, CPQ, SLC2A1, SIL1, CAMKK2, SLC9A3, CSF1R, DAP, ICAM3,
ERN1, NPRL2, AGPS, ADA, CXCL10, TH, ZFYVE26, SPINK1, ACKR1, NCOA4, PLD1, PLEKHM2, LCN2, ITCH, SLC5A7, C9orf72, HSPA5, MAPK1, VPS54, ATP6V1G1, STXBP2, PTPN11, TECPR2, SLC9A2, SNCAIP,
SLC6A16, KLK8, GDI2, SNX31, PAOX, CA4, MUC5B, MELTF, C1QBP, MLPH, STX2, NECAB2, NOS2, ANKRD27, TCN1, SERPINC1, WNK4, GYG1, ARHGDIA, MMP7, TMPRSS15, DEFA3, SERPINB8, MCM8, UGT1A3,
PRSS1, SLC6A9, GPR143, SFTPB, STAT1, PRDX2, STAB1, SLC30A2, SIDT2, NES, RRAGD, PLD2, ALK, IFNB1, ATP13A1, PMP22, CASP7, RAB10, DNM1, IL1RN, AIM2, CD55, TGFBI, NBEA, CAPN3,
SLC29A1, ATP6V0E1, CYB5R4, TIGAR, STUB1, CNTN3, AMY2A, DNASE2B, RAB8B, SPPL3, TUBA1A, CTLA4, YIPF1, MARCHF1, LMAN1, TNFRSF14, RAB9A, AP1AR, MYO1E, NDUFB11, DIRAS3, CCL4, RAB31, RER1, MYO5B,
GIPC1, NLE1, PHB1, ATF4, ATG2A, PFN1, RAB25, RICTOR, SLC6A13, CRYGC, VPS26A, EPO, CLCC1, FAAH, MSN, SLC15A3, GLIS2, MYO1C, ATG9B, ATP6V1G3, TBC1D14, SCGB1D1, SEC13, LRP8, MARCHF4,
ZHX2, KLRK1, CCL5, CDIPT, PSMB4, OSBPL5, IGF1R, MSH6, CD22, LAMTOR2, CAV2, SNX27, IAPP, RAB35, ABCC1, SLC6A7, CYB5R2, NPC1L1, SLC9A9, BGLAP, SH3GL2, SLC6A12, PLAAT1, STK11, CHAT,
RNF126, SDC2, AP1M1, KEAP1, RABEP1, LRSAM1, SLC26A2, BBS1, TYK2, VLDLR, CPE, VPS52, VCAM1, WDR45, AQP4, NOS3, GLMP, PLP1, MITF, GSS, UBE2N, SLC36A2, EPOR, CYB5R5, NGLY1,
SNX8, TRIM63, HDC, ACAN, WDR48, PFN2, TM9SF1, PDCD6IP, B4GALNT1, TBC1D17, CAV3, CYB5R1, PTPN12, VPS13B, MREG, LGALS7, STOM, GAL3ST1, DNPEP, AQP1, PSEN2, SPPL2A, CRP, NFATC1, MT2A,
CAPN8, BIRC5, UBR4, RSPH14, TNFRSF11A, SLC6A14, MMP14, ACE2, TRAF3IP2, ERBB4, PDIA3, LDHB, CPD, XBP1, MMP12, DAB2, PPP3R2, SH2D3A, LY96, IK, ABCB11, SLC6A18, FADD, RNF167, CSH1,
FUT2, DCTN2, TSPAN16, GUCY2C, MAP1LC3B2, RNF31, FOXI1, KLK11, SBDS, WNT10A, TECPR1, CPPED1, LYG2, DDIT4, SLC12A8, TNIP1, ZNF816, LCE3D, SDHAF2, DEFA4, AEN, LMX1B, ERAP1, ASPRV1, CCL17,
DAPK2, FBXL19, PCP4, ZNF787, ACOD1, FXYD1, GPHA2, EPG5, TRAPPC8, IFNLR1, AFF3, SERPINA13P, SPNS1, ZNF85, ASB10, EXOC2, COMTD1, CCL22, TNFAIP3, RNF13, RNF185, CPA4, RNF6, DEFA5, COG6,
CCL27, ALS2, PPA2, REG3G, FCGR3A, IL31, AQR, PDE9A, NCBP1, SLC25A30, TIAL1, PNN, MICA, GZMM, PPP2R2B, OR2AG1, MAL2, CBLN1, IFIT5, MORN2, IGLV7-43, IRF2BP1, IRAK3, CLEC16A, PBK,
IFIH1, DRG1, RPL28, FLOT2, AKAP5, CLEC3B, LCE3B, ANXA11, CDKL3, WNK2, LCE3C, ABCA5, RAPGEF1, PTBP2, MAVS, REL, SYTL1, GBP1, CD177, BBC3, IL3, TPSAB1, EI24, TPD52, LBP,
CERK, PAH, CARD9, RBBP9, MRPL58, NSMAF, CD226, MAP2K2, SLC4A1AP, CAPN7, NRDC, PLA2G5, BOC, ALOX5AP, CPNE1, WDR83, CSNK1A1, SLPI, NEK4, HDAC10, ZC3H12A, BNIP1, IL11, VAMP5, IRX2-DT,
CNOT8, CEACAM6, SERPINB4, USP9X, DEFB1, RBKS, PPARGC1B, LILRA1, TPSG1, ST8SIA1, FGR, C7, CELA1, GZMK, FAM220A, MALL, IGSF9, PIGB, CBLN2, SCAI, IL5, CA3, SULT1A4, PTPN6, B3GNT3,
NCF2, SLC49A4, CXCR1, ZBTB25, KCNB1, ABR, MYO1A, RBP3, FRS2, RAPGEF3, GJB2, KLRC1, PGC, BEAN1, WDR11, MRPS7, TLR1, YJU2B, CFD, TLR6, KLRD1, SNAP91, PHB2, SEC63, CC2D1A,
FPR1, RHAG, GCH1, SUPT20H, DNAJC13, SMUG1, ARHGAP18, STARD13, SLC35D3, CNR1, DOCK8, CXCR2, TSN, NPL, SH2D3C, ACIN1, SULT1A1, KIF5B, MYO1B, COG7, TPK1, LPAR4, SPPL2B, MINPP1, PIGY,
TPPP, ARSK, ZSWIM5, C1QTNF8, SLC36A3, SRGAP3, UBD, OPRM1, SNX25, HOOK3, TDO2, RPE65, TMEM127, IL12B, PLEKHF2, MARCHF2, NBEAL1, TMEM131L, CPA2, HCFC1, SHPK, PIP5K1A, IGLV1-51, QSER1, ARSJ,
CBLC, APLP2, EN1, MAP1S, MGAT1, PEPD, MSX1, TRAF7, TREX1, UBE3A, A4GALT, NDUFA5, ARRDC3, SMCR8, SLC17A9, GDI1, P2RY13, F2R, ASAH2, IFT122, KIF25, SMPD3, LATS1, RNF19A, APOD,
CXCL2, SMPX, GAK, UCKL1, MTMR14, CBLN4, DOCK2, NRBF2, MLST8, TANC1, ITGAE, LILRB1, CBLN3, NPB, CDX1, HMBS, BLVRB, SERPINB9, RNH1, KLRC2, CISH, EXOC7, DOCK5, CORO1C, TNFRSF21,
AHRR, ARHGAP1, CPA1, CD244, NVL, SCAMP1, B4GALNT2, WDFY2, VARS1, CXCR3, RECK, MTO1, SNX18, B4GALT7, RALB, ABCC10, REEP5, HIP1R, SBF2, NET1, MAP3K4, INTS1, SVIL, RAB4B, ZC3HAV1,
HPD, SLC6A20, SLC6A17, RAB33A, DCAF17, C1QTNF5, CD27, PNPLA5, DEPP1, SLC6A15, CD8A, SCG3, EOMES, SLC6A11, HLA-DRB4, HMGA1, ETV3, KIR3DL2, PIP4K2A, FECH, RPL18, SLC6A8, SRI, FANCL, PROK2,
AQP8, H3C2, H3C7, H3C8, H3C4, H3C12, H3C11, EPB41, CRYBA1, C19orf48P, KSR1, CD58, SGMS1, XPNPEP1, DOCK3, OSBPL7, AMPD2, KCNJ13, NEGR1, OSTC, SCARF1, TMEM11, CERS1, BAMBI, ACBD5,
POLR3GL, SNX13, TPT1, PFN4, LRPPRC, SLC25A20, KIF21A, CD200, TRIM13, BBS2, PANX2, AGK, AGO2, SEC61A1, DUT, GPR55, ERH, STXBP3, RAB5C, NBEAL2, MALT1, KRT9, RTP2, CAPNS1, MT-ATP8,
H3C6, TICAM1, H3C3, H3C10, AKAP13, CXCL11, COMMD1, PTP4A3, FRY, PLOD1, SEC31A, GRID2, TIMD4, RHOB, TMPRSS13, VAMP1, PPEF1, BNIP2, PPP1R8, PRRC2A, PDE6D, H3C1, DGKD, MAP1B, GCDH,
CRHBP, SYCN, KLK1, UBA6, UMPS, UBQLN4, APOA4, PGM1, TSLP, GZMH, PITPNM1, HTRA1, TBKBP1, SLC6A3, ATXN3, CMAS, UTY, SPTLC2, ITK, AP4B1, GABRE, CX3CL1, FNIP2, LXN, NPPB,
SLC6A19, GNPDA1, TRIM50, SCOC, SYCP3, MAGI2, TBC1D5, VPS72, CHM, PRDM1, PARP10, ASS1, SHKBP1, PEG3, LRPAP1, PAPSS1, DCLK3, SLC2A5, NLRP10, ICAM2, QSOX1, CFP, PCDH11Y, RPS6KB2, B4GALT3,
B4GALT2, MIR210, PTPRA, UNC13B, KIF20A, ABCC4, PTAFR, FUNDC1, PCDH11X, SLC20A2, NPM1, MT3, MRAP, PTPRB, MTMR3, NPRL3, PLS1, VSX1, PRSS3, WAC, MIR137, DMPK, SLC6A6, CDC16, HNRNPM,
IFNG, YBX3, OLR1, DHX9, SVIP, UBE2A, GRAP2, PCDH17, RALA, NUCLEOLIN, MON1A, CLEC7A, TRPM3, PCBP1, TYROBP, ROCK1, PPP1R9B, STX12, IL22, ONECUT3, MAF, STAG2, ANTXR2
